Organism: Danio rerio
Source: Alliance of Genome Resources disease annotations
Evidence codes: IEA electronic annotation

Associated genes (12):
- bmpr1aa (bone morphogenetic protein receptor type 1Aa): implicated via orthology, IEA based on Bmpr1a (Mmu)
- bmpr1ab (bone morphogenetic protein receptor type 1Ab): implicated via orthology, IEA based on Bmpr1a (Mmu)
- map3k7 (mitogen-activated protein kinase kinase kinase 7): implicated via orthology, IEA based on Map3k7 (Mmu)
- myh6 (myosin, heavy chain 6, cardiac muscle, alpha): implicated via orthology, IEA based on MYH6 (Hsa)
- myh7 (myosin heavy chain 7): implicated via orthology, IEA based on MYH6 (Hsa)
- prkag1 (protein kinase, AMP-activated, gamma 1 non-catalytic subunit): implicated via orthology, IEA based on SNF4 (Sce)
- prkag2a (protein kinase, AMP-activated, gamma 2 non-catalytic subunit a): implicated via orthology, IEA based on PRKAG2 (Hsa), Prkag2 (Mmu), SNF4 (Sce)
- prkag2b (protein kinase, AMP-activated, gamma 2 non-catalytic subunit b): implicated via orthology, IEA based on PRKAG2 (Hsa), Prkag2 (Mmu)
- prkag3a (protein kinase, AMP-activated, gamma 3a non-catalytic subunit): implicated via orthology, IEA based on SNF4 (Sce)
- smyhc1 (slow myosin heavy chain 1): implicated via orthology, IEA based on MYH6 (Hsa)
- smyhc2 (slow myosin heavy chain 2): implicated via orthology, IEA based on MYH6 (Hsa)
- smyhc3 (slow myosin heavy chain 3): implicated via orthology, IEA based on MYH6 (Hsa)

Disease: Wolff-Parkinson-White syndrome
A form of ventricular pre-excitation characterized by a short PR interval and a long QRS interval with a delta wave. In this syndrome, atrial impulses are abnormally conducted to the HEART VENTRICLES via an ACCESSORY CONDUCTING PATHWAY that is located between the wall of the right or left atria and the ventricles, also known as a BUNDLE OF KENT. The inherited form can be caused by mutation of PRKAG2 gene encoding a gamma-2 regulatory subunit of AMP-activated protein kinase.
Identifier: DOID:384
Synonyms: anomalous atrioventricular excitation; anomalous A-V excitation; anomalous ventricular excitation syndrome; Auriculoventricular Accessory Pathway Syndrome; False Bundle-Branch Block Syndrome; Ventricular Pre-Excitation with Arrhythmia
Parent terms: is a heart conduction disease; is a congenital heart disease; is a Pre-Excitation Syndromes
